Organism: Mus musculus
Source: Gene Ontology annotations
Aspect: biological process
Evidence codes: IDA direct assay; IMP mutant phenotype; ISO sequence orthology

Genes annotated directly (5):
- Epx (eosinophil peroxidase): acts upstream of or within, IMP (negatively regulates interleukin-5 production) PMID:16926417
- Foxp3 (forkhead box P3): acts upstream of or within, IMP (negatively regulates interleukin-5 production) PMID:16275384; IDA (negatively regulates interleukin-5 production) PMID:16769892
- Lef1 (lymphoid enhancer binding factor 1): involved in, ISO
- Scgb1a1 (secretoglobin, family 1A, member 1): acts upstream of or within, IDA (negatively regulates interleukin-5 production) PMID:15356574; IMP (negatively regulates interleukin-5 production) PMID:15356574
- Tnfrsf21 (tumor necrosis factor receptor superfamily, member 21): involved in, IMP PMID:11485735

GO term: negative regulation of interleukin-5 production
Any process that stops, prevents, or reduces the frequency, rate, or extent of interleukin-5 production.
Identifier: GO:0032714
Synonyms: down regulation of interleukin-5 production; down-regulation of interleukin-5 production; downregulation of interleukin-5 production; negative regulation of IL-5 production
Parent terms: is a negative regulation of cytokine production; is a regulation of interleukin-5 production
Regulates: negatively regulates interleukin-5 production
